Category: Proteolysis proteasome: E2
Species: Caenorhabditis elegans
Database: WormCat

Genes (18):
- let-70 (Ubiquitin-conjugating enzyme E2 2)
- uba-1 (E1 ubiquitin-activating enzyme)
- ubc-13 (Ubiquitin-conjugating enzyme E2 13)
- ubc-14 (Ubiquitin-conjugating enzyme E2 G2)
- ubc-15 (UBC core domain-containing protein;UBIQUITIN_CONJUGAT_2 domain-containing protein;Ubiquitin-conjugating enzyme E2 J2)
- ubc-16 (Ubiquitin-conjugating enzyme E2 W)
- ubc-17 (putative ubiquitin-conjugating enzyme protein 17)
- ubc-18 (Ubiquitin-conjugating enzyme E2 ubc-18)
- ubc-19 (UBC core domain-containing protein)
- ubc-20 (UBC core domain-containing protein)
- ubc-24 (UBC core domain-containing protein)
- ubc-26 (Ubiquitin-conjugating enzyme E2 J2)
- ubc-3 (UBC core domain-containing protein;UBIQUITIN_CONJUGAT_2 domain-containing protein)
- ubc-6 (UBC core domain-containing protein)
- ubc-7 (putative ubiquitin-conjugating enzyme E2 7)
- ubc-8 (UBC core domain-containing protein)
- uev-1 (Ubiquitin-conjugating enzyme E2 )
- uev-3 (UBC core domain-containing protein;Ubiquitin-conjugating enzyme E2 )
